Organism: Homo sapiens
Source: miEAA, NPInter mature

microRNAs (6):
- hsa-miR-216a-3p
- hsa-miR-27b-3p
- hsa-miR-331-3p
- hsa-miR-338-3p
- hsa-miR-339-5p
- hsa-miR-3681-3p

microRNA set: NONHSAG024346
